Therapeutic Target Database, clinical trial target

Drugs by highest clinical status
Phase 2: ASN002 (inhibitor)

Function: Regulates several biological processes including innate and adaptive immunity, cell adhesion, osteoclast maturation, platelet activation and vascular development. Assembles into signaling complexes with activated receptors at the plasma membrane via interaction between its SH2 domains and the receptor tyrosine-phosphorylated ITAM domains. The association with the receptor can also be indirect and mediated by adapter proteins containing ITAM or partial hemITAM domains. The phosphorylation of the ITAM domains is generally mediated by SRC subfamily kinases upon engagement of the receptor. More rarely signal transduction via SYK could be ITAM-independent. Direct downstream effectors phosphorylated by SYK include VAV1, PLCG1, PI-3-kinase, LCP2 and BLNK. Initially identified as essential in B-cell receptor (BCR) signaling, it is necessary for the maturation of B-cells most probably at the pro-B to pre-B transition. Activated upon BCR engagement, it phosphorylates and activates BLNK an adapter linking the activated BCR to downstream signaling adapters and effectors. It also phosphorylates and activates PLCG1 and the PKC signaling pathway. It also phosphorylates BTK and regulates its activity in B-cell antigen receptor (BCR)-coupled signaling. In addition to its function downstream of BCR plays also a role in T-cell receptor signaling. Plays also a crucial role in the innate immune response to fungal, bacterial and viral pathogens. It is for instance activated by the membrane lectin CLEC7A. Upon stimulation by fungal proteins, CLEC7A together with SYK activates immune cells inducing the production of ROS. Also activates the inflammasome and NF-kappa-B-mediated transcription of chemokines and cytokines in presence of pathogens. Regulates neutrophil degranulation and phagocytosis through activation of the MAPK signaling cascade. Required for the stimulation of neutrophil phagocytosis by IL15. Also mediates the activation of dendritic cells by cell necrosis stimuli. Also involved in mast cells activation. Involved in interleukin-3/IL3-mediated signaling pathway in basophils. Also functions downstream of receptors mediating cell adhesion. Relays for instance, integrin-mediated neutrophils and macrophages activation and P-selectin receptor/SELPG-mediated recruitment of leukocytes to inflammatory loci. Plays also a role in non-immune processes. It is for instance involved in vascular development where it may regulate blood and lymphatic vascular separation. It is also required for osteoclast development and function. Functions in the activation of platelets by collagen, mediating PLCG2 phosphorylation and activation. May be coupled to the collagen receptor by the ITAM domain-containing FCER1G. Also activated by the membrane lectin CLEC1B that is required for activation of platelets by PDPN/podoplanin. Involved in platelet adhesion being activated by ITGB3 engaged by fibrinogen. Together with CEACAM20, enhances production of the cytokine CXCL8/IL-8 via the NFKB pathway and may thus have a role in the intestinal immune response. Non-receptor tyrosine kinase which mediates signal transduction downstream of a variety of transmembrane receptors including classical immunoreceptors like the B-cell receptor (BCR).
EC number: EC 2.7.10.2
Class: mRNA target
Synonyms: p72-Syk (mRNA); Spleen tyrosine kinase (mRNA)
Gene: SYK
Target: SYK messenger RNA (SYK mRNA)
